Organism: Homo sapiens
Source: Harmonizome dataset InterPro Predicted Protein Domain Annotations
Set type: protein domain
Association: protein-protein domain associations by sequence similarity to domain signatures
Measurement: association by computational motif search

Genes (8):
OPN1SW, OPN3, OPN4, RRH, OPN5, LOC101060233, RGR, RHO

Set: Visual pigments (opsins) retinal binding site
Link: https://www.ebi.ac.uk/interpro/entry/IPR027430
